Organism: Danio rerio
Source: FishEnrichr library Anatomy GeneRIF
Set type: genes linked to the term through PubMed papers that mention both

Genes (15):
pax2a, esrra, cyp26c1, sfrp1a, meis1b, cyp26b1, boc, znf503, pax8, pcdh19, znf703, nr2e1, cdx4, mycn, nr2e3

Gene set: presumptive hindbrain
